Organism: Homo sapiens
Source: Enrichr library lncHUB lncRNA Co-Expression
Set type: genes whose expression correlates most with the named gene across public RNA-seq samples
Resource: https://amp.pharm.mssm.edu/lnchub/

Genes (100):
- AGO3 (argonaute RISC catalytic component 3)
- AKNA (AT-hook transcription factor)
- ANKAR (ankyrin and armadillo repeat containing)
- ANKRD44 (ankyrin repeat domain 44)
- ARHGAP30 (Rho GTPase activating protein 30)
- ARHGAP9 (Rho GTPase activating protein 9)
- ATM (ATM serine/threonine kinase)
- ATXN7 (ataxin 7)
- BIN2 (bridging integrator 2)
- BIRC6 (baculoviral IAP repeat containing 6)
- BTAF1 (B-TFIID TATA-box binding protein associated factor 1)
- BTN3A1 (butyrophilin subfamily 3 member A1)
- C11orf65 (chromosome 11 open reading frame 65)
- CARD8 (caspase recruitment domain family member 8)
- CCR5 (C-C motif chemokine receptor 5)
- CD200R1 (CD200 receptor 1)
- CD226 (CD226 molecule)
- CD28 (CD28 molecule)
- CD40LG (CD40 ligand)
- CD53 (CD53 molecule)
- CD84 (CD84 molecule)
- CFLAR (CASP8 and FADD like apoptosis regulator)
- CR1 (complement C3b/C4b receptor 1 (Knops blood group))
- CRLF3 (cytokine receptor like factor 3)
- CYBB (cytochrome b-245 beta chain)
- CYTIP (cytohesin 1 interacting protein)
- DOCK2 (dedicator of cytokinesis 2)
- DOCK8 (dedicator of cytokinesis 8)
- EVI2B (ecotropic viral integration site 2B)
- FGD2 (FYVE, RhoGEF and PH domain containing 2)
- FMNL1 (formin like 1)
- FYB1 (FYN binding protein 1)
- GIMAP2 (GTPase, IMAP family member 2)
- GPR174 (G protein-coupled receptor 174)
- GPR18 (G protein-coupled receptor 18)
- GPR65 (G protein-coupled receptor 65)
- HELB (DNA helicase B)
- HELZ (helicase with zinc finger)
- ICOS (inducible T cell costimulator)
- IKZF1 (IKAROS family zinc finger 1)
- IL10RA (interleukin 10 receptor subunit alpha)
- INO80D (INO80 complex subunit D)
- ITGAL (integrin subunit alpha L)
- ITK (IL2 inducible T cell kinase)
- JAK3 (Janus kinase 3)
- KCNA3 (potassium voltage-gated channel subfamily A member 3)
- KLRD1 (killer cell lectin like receptor D1)
- KLRG1 (killer cell lectin like receptor G1)
- KLRK1 (killer cell lectin like receptor K1)
- KMT2A (lysine methyltransferase 2A)
- LAX1 (lymphocyte transmembrane adaptor 1)
- LCP2 (lymphocyte cytosolic protein 2)
- LNPEP (leucyl and cystinyl aminopeptidase)
- LY9 (lymphocyte antigen 9)
- MARCHF1 (membrane associated ring-CH-type finger 1)
- MBNL1 (muscleblind like splicing regulator 1)
- NCKAP1L (NCK associated protein 1 like)
- NLRC3 (NLR family CARD domain containing 3)
- NLRC5 (NLR family CARD domain containing 5)
- OCLM
- P2RY10 (P2Y receptor family member 10)
- PARP14 (poly(ADP-ribose) polymerase family member 14)
- PARP15 (poly(ADP-ribose) polymerase family member 15)
- PATL2 (PAT1 homolog 2)
- PIK3CG (phosphatidylinositol-4,5-bisphosphate 3-kinase catalytic subunit gamma)
- PIK3R5 (phosphoinositide-3-kinase regulatory subunit 5)
- POU5F2 (POU domain class 5, transcription factor 2)
- PTPRC (protein tyrosine phosphatase receptor type C)
- PYHIN1 (pyrin and HIN domain family member 1)
- RAPGEF6 (Rap guanine nucleotide exchange factor 6)
- RASA2 (RAS p21 protein activator 2)
- RASAL3 (RAS protein activator like 3)
- RC3H1 (ring finger and CCCH-type domains 1)
- RNF213 (ring finger protein 213)
- SAMD3 (sterile alpha motif domain containing 3)
- SAMD9L (sterile alpha motif domain containing 9 like)
- SETX (senataxin)
- SLAMF6 (SLAM family member 6)
- SLFN12L (schlafen family member 12 like)
- SMCHD1 (structural maintenance of chromosomes flexible hinge domain containing 1)
- SMG1 (SMG1 nonsense mediated mRNA decay associated PI3K related kinase)
- SNX20 (sorting nexin 20)
- SPATA31G1 (SPATA31 subfamily G member 1)
- SPDYE1 (speedy/RINGO cell cycle regulator family member E1)
- SPDYE5 (speedy/RINGO cell cycle regulator family member E5)
- STK17B (serine/threonine kinase 17b)
- STK4 (serine/threonine kinase 4)
- TAGAP (T cell activation RhoGTPase activating protein)
- TET2 (tet methylcytosine dioxygenase 2)
- TLR1 (toll like receptor 1)
- TLR6 (toll like receptor 6)
- TNRC6B (trinucleotide repeat containing adaptor 6B)
- TRAF3IP3 (TRAF3 interacting protein 3)
- TRIM22 (tripartite motif containing 22)
- VPS13C (vacuolar protein sorting 13 homolog C)
- WDFY4 (WDFY family member 4)
- WIPF1 (WAS/WASL interacting protein family member 1)
- XRN1 (5'-3' exoribonuclease 1)
- ZNF80 (zinc finger protein 80)
- ZNF831 (zinc finger protein 831)

Gene list: SIRPG-AS1
